neuron to neuron synapse
Homo sapiens, Harmonizome dataset GO Cellular Component Annotations 2025

Link: http://amigo.geneontology.org/amigo/term/GO:0098984
Set type: cellular component
Association: gene-cellular component associations from curated gene annotations
Measurement: association by literature curation

Genes (10):
- ARFGEF2 (ARF guanine nucleotide exchange factor 2)
- ATP1A3 (ATPase Na+/K+ transporting subunit alpha 3)
- ATP1B2 (ATPase Na+/K+ transporting subunit beta 2)
- DDI2 (DDI proteasomal shuttling factor 2)
- GRIA2 (glutamate ionotropic receptor AMPA type subunit 2)
- GRM7 (glutamate metabotropic receptor 7)
- PDYN (prodynorphin)
- SLC1A1 (solute carrier family 1 member 1)
- SLC39A3 (solute carrier family 39 member 3)
- SLC4A8 (solute carrier family 4 member 8)
